Organism: Homo sapiens
Source: miEAA, miRTarBase mature

microRNAs (25):
hsa-miR-1293, hsa-miR-4518, hsa-miR-6766-5p, hsa-miR-31-5p, hsa-miR-6809-5p, hsa-miR-3688-5p, hsa-miR-6769b-5p, hsa-miR-92a-2-5p, hsa-miR-6756-5p, hsa-miR-3127-5p, hsa-miR-4512, hsa-miR-6769a-5p, hsa-miR-3918, hsa-miR-335-5p, hsa-miR-3664-3p, hsa-miR-363-5p, hsa-miR-2861, hsa-miR-2392, hsa-miR-6745, hsa-miR-541-3p, hsa-miR-1266-5p, hsa-miR-6748-5p, hsa-miR-222-3p, hsa-miR-654-5p, hsa-miR-4483

microRNA set: CASKIN2
